Gene set: PMC3728595-srep02327-s1.pdf-12-PKN1 PKN1
Species: Homo sapiens
Database: Enrichr library Rummagene kinases
Study: PMC3728595
Set type: gene sets mined from supplementary tables of open-access papers
Resource: https://rummagene.com/

Genes (84):
- ALDH1L2 (aldehyde dehydrogenase 1 family member L2)
- ANKMY1 (ankyrin repeat and MYND domain containing 1)
- ARPP19 (cAMP regulated phosphoprotein 19)
- ATP2B1 (ATPase plasma membrane Ca2+ transporting 1)
- BIN1 (bridging integrator 1)
- CAPN10 (calpain 10)
- CAPN15 (calpain 15)
- CCDC137 (coiled-coil domain containing 137)
- CFAP410 (cilia and flagella associated protein 410)
- CLIP2 (CAP-Gly domain containing linker protein 2)
- CLN3 (CLN3 lysosomal/endosomal transmembrane protein, battenin)
- DCXR (dicarbonyl and L-xylulose reductase)
- DIS3 (DIS3 exosome endoribonuclease and 3'-5' exoribonuclease)
- DPP7 (dipeptidyl peptidase 7)
- DYNC2I2 (dynein 2 intermediate chain 2)
- EBP (EBP cholestenol delta-isomerase)
- EFR3A (EFR3 homolog A)
- EPHB6 (EPH receptor B6)
- ERLEC1 (endoplasmic reticulum lectin 1)
- FAM13B (family with sequence similarity 13 member B)
- FBXO11 (F-box protein 11)
- GLCCI1 (glucocorticoid induced 1)
- GOLT1B (golgi transport 1B)
- GPAA1 (glycosylphosphatidylinositol anchor attachment 1)
- GPS1 (G protein pathway suppressor 1)
- GPSM3 (G protein signaling modulator 3)
- GUK1 (guanylate kinase 1)
- HOOK3 (hook microtubule tethering protein 3)
- ITCH (itchy E3 ubiquitin protein ligase)
- KNTC1 (kinetochore associated 1)
- KRAS (KRas proto-oncogene, GTPase)
- LTN1 (listerin E3 ubiquitin protein ligase 1)
- MBOAT7 (membrane bound acylglycerophosphatidylinositol O-acyltransferase MBOAT7)
- MYO1G (myosin IG)
- NABP1 (nucleic acid binding protein 1)
- NCBP1 (nuclear cap binding protein subunit 1)
- NCF1 (neutrophil cytosolic factor 1)
- NCF1B (neutrophil cytosolic factor 1B (pseudogene))
- NCF1C (neutrophil cytosolic factor 1C (pseudogene))
- NME4 (NME/NM23 nucleoside diphosphate kinase 4)
- NSUN5 (NOP2/Sun RNA methyltransferase 5)
- NSUN5P2 (NSUN5 pseudogene 2)
- NUBP2 (NUBP iron-sulfur cluster assembly factor 2, cytosolic)
- PCMTD1 (protein-L-isoaspartate (D-aspartate) O-methyltransferase domain containing 1)
- PFKL (phosphofructokinase, liver type)
- PIK3R5 (phosphoinositide-3-kinase regulatory subunit 5)
- POLD2 (DNA polymerase delta 2, accessory subunit)
- POLR2E (RNA polymerase II, I and III subunit E)
- PRKAB2 (protein kinase AMP-activated non-catalytic subunit beta 2)
- PRMT1 (protein arginine methyltransferase 1)
- R3HDM4 (R3H domain containing 4)
- RAB31 (RAB31, member RAS oncogene family)
- RASSF7 (Ras association domain family member 7)
- RIF1 (replication timing regulatory factor 1)
- RPAP3 (RNA polymerase II associated protein 3)
- RPN2 (ribophorin II)
- RSRC2 (arginine and serine rich coiled-coil 2)
- SEC11C (SEC11 homolog C, signal peptidase complex subunit)
- SEC24D (SEC24 homolog D, COPII component)
- SETD1A (SET domain containing 1A, histone lysine methyltransferase)
- SLC39A14 (solute carrier family 39 member 14)
- SPACDR (sperm acrosome developmental regulator)
- ST6GALNAC6 (ST6 N-acetylgalactosaminide alpha-2,6-sialyltransferase 6)
- TANK (TRAF family member associated NFKB activator)
- TENT5C (terminal nucleotidyltransferase 5C)
- TFEB (transcription factor EB)
- TGFB1 (transforming growth factor beta 1)
- THAP4 (THAP domain containing 4)
- TIMM13 (translocase of inner mitochondrial membrane 13)
- TMX3 (thioredoxin related transmembrane protein 3)
- TRIP12 (thyroid hormone receptor interactor 12)
- UBE2J2 (ubiquitin conjugating enzyme E2 J2)
- USP15 (ubiquitin specific peptidase 15)
- VPS13A (vacuolar protein sorting 13 homolog A)
- VPS54 (VPS54 subunit of GARP complex)
- WAS (WASP actin nucleation promoting factor)
- ZFAND4 (zinc finger AN1-type containing 4)
- ZNF107 (zinc finger protein 107)
- ZNF208 (zinc finger protein 208)
- ZNF292 (zinc finger protein 292)
- ZNF428 (zinc finger protein 428)
- ZNF729 (zinc finger protein 729)
- ZNF91 (zinc finger protein 91)
- ZNF99 (zinc finger protein 99)
